primary dendrite
Rattus norvegicus, Gene Ontology annotations

A dendrite emerging from the cell body (the soma) of a neuron.

Identifier: GO:0150001
Parent terms: is a dendrite
Aspect: cellular component
Evidence codes: IDA direct assay

Genes annotated directly (4):
- Map1a (microtubule-associated protein 1A): located in, IDA (part of cerebellar neuron; existence overlaps neuron development) PMID:2509111
- Ccr2 (C-C motif chemokine receptor 2): located in, IDA PMID:16196033
- Cacna1d (calcium voltage-gated channel subunit alpha1 D): located in, IDA PMID:19136044
- Map2 (microtubule-associated protein 2): located in, IDA (part of Purkinje cell; part of cerebellum) PMID:3835499
